Organism: Homo sapiens
Source: ChEA3 tissue library, lymphatic
Content: genes co-expressed with the factor in samples of this tissue

Co-expressed genes (300):
H2BC18, RP11-1023L17.1, NFATC3, AP000304.12, ZNF280D, CDR1, MLLT11, ANKRD36C, LCT, RP11-15H20.8, SHQ1, GALNT7, ZNF154, RP11-206L10.8, RP11-404O13.4, BCORP1, CHFR, SGO1, PRIM2, ZNRF1, SPDYE1, TRAJ42, ZBTB35, TUBA1B, STPG4,
CASP8AP2, RP3-370M22.8, ANOS2P, GHRL, HNRNPA1P62, MYOM3, MCPH1, CERS6, MALRD1, RP11-248C1.3, RP11-252A24.2, PGAM2, PARGP1, HMGN2P28, ZNF512, RP11-613H2.1, SUZ12P1, ANTXRL, BMS1P2, CREB1, ERCC4, FAM238B, TRDJ2, CCDC171, ZNF337,
OR10R3P, AC131097.4, RP11-645C24.4, ZNF718, AC092835.2, OBI1, DET1, AC006116.20, ANTXRLP1, RP11-204M4.2, NREP, STARD5, UBE2Q2P2, MS4A15, RP11-15B24.3, ZNF550, MYB, PARG, LMO7, RP5-1065J22.4, RP11-508N22.9, RP11-33B1.1, CSNK1G1, IDSP1, AC007228.8,
AC130709.1, ZNF345, RP11-69A21.2, KIZ, KIF27, LRRC77P, FAM238A, RP11-192I24.1, TRAV8-3, CCL27, AC090958.5, ZNF518A, ANKRD62P1, RP11-551L14.8, MRPS31P5, RP11-100G15.12, SFTA3, SPDYE18, C1QTNF3-AMACR, MRPS31P4, OR10R2, TRIM17, LIAT1, RIOX1, CCDC179,
RP11-885B4.2, IFT70B, WEE2, WASHC2FP, RP11-643G16.4, UBE2Q2P1, RP11-986G18.3, RP11-466F5.6, ANXA8L1, ZNF596, ENPP7P1, RP11-451G4.2, H3C13, OFD1P6Y, RRN3P3, BMS1P7, UBE2Q2P11, SVIL2P, RPL7P42, TRBV27, MAZ, PRPF18, AC243587.1, HMGN2P5, ACSM5P1,
SMG1P6, DCP1A, MIPEPP3, MED28P7, TG, RP11-128B16.5, RP11-141C7.5, RP11-346J10.2, H1-12P, SCN3A, FUT4, ENPP7P14, SLC25A24P1, NBPF1, WASHC2EP, RP11-343C2.9, RP11-401E9.3, SPINK7, TTC36, WDR89, PPP2R2D, CTD-2547E10.6, OR7E126P, RP1-274L7.4, AGAP13P,
NBPF5P, RP1-283E3.4, LINC00680, RBM4B, CTD-2313N18.7, RP11-303G3.6, FGF11, ZKSCAN7, NKX2-1, RP11-475I24.9, RPSAP41, POLR1HASP, ADAM6, LGALS17A, PGBD4P3, CEP164P1, PFN1P4, CFAP99, ZC3H12B, RPL29P23, ARMH4, RP4-533D7.3, CDIPTOSP, GNRHR, RPL23AP53,
FKBP4P1, DEFB109B, FOXN3, HMGB3P20, CYP2U1, PFN1P8, TRIM26BP, IGLL1, RP3-465N24.5, AL450992.6, RP1-172N19.1, RP11-73B2.6, RNASE11, TRAJ18, C20orf204, BMP8A, ALG1L2, C14orf93, TDH, VIPR2, TEX21P, KRTAP5-11, HEATR4, RP1-302G2.5, TRGV3,
RP11-27I1.4, ZC3H10, SSUH2, MYH7, GUSBP1, SLC71A3P, RP11-123K3.4, FIGNL2, THTPA, FDPSP7, BMS1P4, SPDYE15, FAM86FP, LAT, RP11-98J23.2, VENTXP6, RP11-403F21.4, ZNF839, RP11-301M17.1, HSPA14, AP002884.2, OVOL1, TRGV2, ATP6AP1L, RNASE7,
TRBV11-3, IGHV3-35, LDC1P, PTP4A1P6, RP11-1396O13.1, NKAPP1, ANKFN1, KDM4A, ENPP7P7, NOL12, CTD-2116N17.1, VPS11, MRPS6P2, AC068279.3, OR52V1P, LA16C-306E5.2, CTB-161M19.2, TRAJ54, FAM86HP, PLGLB1, ZRANB1, AC005779.2, TPTEP1, HAUS5, RP11-100G15.10,
CXorf49, CXorf49B, FAM236A, XKR4, TRAJ53, KIF28P, RP11-402G3.5, RFX4, LCORL, RP11-402P6.9, RP4-614O4.11, SUGT1P1, ERVK3-1, OR5E1P, ANKRD20A5P, TSSK1B, ZNF605, SMIM2, RP6-24A23.6, HCG22, CD99P1, RP11-111F5.5, BLID, MCRIP2P1, RP13-726E6.2,
TRGV1, GS1-259H13.13, HSFY2, LY6L, PAGE2B, CCDC183, STXBP4, SMIM8, PTCH2, BBOF1, ENPP7P2, RP11-392E22.5, ULK4, CALML3, KCNJ13, TRPC5OS, RP11-294C11.3, CCNF, PAX9, AC009120.3, H2BC1, IGHVII-44-2, ANKRD18CP, RP13-16H11.9, CHMP4A

Transcription factor: TET1 (tet methylcytosine dioxygenase 1)
